GO term: UDP-N-acetyl-D-mannosamine dehydrogenase activity
Species: Escherichia coli K-12
Database: Gene Ontology annotations
Description: Catalysis of the reaction: UDP-N-acetyl-alpha-D-mannosamine + 2 NAD+ + H2O = UDP-N-acetyl-alpha-D-mannosaminuronate + 2 NADH + 2 H+.
Identifier: GO:0089714
Parent terms: is a oxidoreductase activity, acting on the CH-OH group of donors, NAD or NADP as acceptor
Aspect: molecular function
Evidence codes: IDA direct assay; IEA electronic annotation; IMP mutant phenotype

Genes annotated directly (1):
- wecC (UDP-N-acetyl-D-mannosamine dehydrogenase): enables, IMP PMID:2166030; IDA PMID:381306; IEA
